Organism: Dictyostelium discoideum
Source: Gene Ontology annotations
Aspect: biological process
Evidence codes: IGI genetic interaction; IMP mutant phenotype

Genes annotated directly (16):
- mybG (myb domain-containing protein): acts upstream of or within, IMP (part of asexual reproduction) PMID:38325371
- pkaC (PKA family protein kinase): acts upstream of or within, IMP PMID:29440238
- grlL (G-protein-coupled receptor family 3 protein 11): acts upstream of or within, IMP (part of response to folic acid) PMID:29440238
- hbx5-1 (homeodomain containing protein): acts upstream of or within, IMP (part of asexual reproduction) PMID:38325371
- DDB_G0282055 (C2 domain-containing protein): involved in, IMP PMID:36524124
- DDB_G0284825 (RapGAP/RanGAP domain-containing protein): involved in, IMP PMID:38888895
- hbx5-2 (homeodomain containing protein): acts upstream of or within, IMP (part of asexual reproduction) PMID:38325371
- rasD (Ras GTPase): involved in, IGI with rasG PMID:38888895
- DDB_G0293920 (hypothetical protein): involved in, IMP PMID:33978708
- ngap (C2 domain-containing protein): involved in, IMP PMID:39990466
- gpbA (G protein b): acts upstream of or within, IMP (part of response to folic acid) PMID:29440238
- DDB_G0272550 (hypothetical protein): acts upstream of or within, IMP PMID:35267018
- rasG (Ras GTPase): involved in, IGI with rasD PMID:38888895
- erkB (ERK subfamily protein kinase): acts upstream of or within, IMP (part of response to folic acid) PMID:29440238
- gpaD (G-protein subunit alpha 4): acts upstream of or within, IMP (part of response to folic acid) PMID:29440238
- DDB_G0281809 (RapGAP/RanGAP domain-containing protein): involved in, IMP PMID:38888895

Further genes annotated to more specific terms (12):
- gefB (Ras guanine nucleotide exchange factor)
- pkbA (AKT family protein kinase)
- pdkA (PDK1 family protein kinase)
- pikB (phosphatidylinositol-4,5-diphosphate 3-kinase)
- forG (actin binding protein)
- rab7A (Rab GTPase)
- pkgB (SGK family protein kinase)
- rasS (Ras GTPase)
- DDB_G0288977 (IQGAP-related protein)
- gacG (RhoGAP domain-containing protein)
- gefX (LISK family protein kinase)
- pikA (phosphatidylinositol-4,5-diphosphate 3-kinase)

GO term: regulation of macropinocytosis
Any process that modulates the frequency, rate or extent of macropinocytosis.
Identifier: GO:1905301
Parent terms: is a regulation of pinocytosis
Regulates: regulates macropinocytosis
Child terms with annotated genes: negative regulation of macropinocytosis (1); positive regulation of macropinocytosis (11)
